Compounds and their targets, Probes & Drugs
Organism: Homo sapiens
Each line gives the genes, then the name.

GABRA3 (biochemical pActivity 5.1) -> THIP, Iso-
GABRA3 (biochemical pActivity 5.26) -> PD177643
GABRA3 (biochemical pActivity 6.69); GABRA2 (biochemical pActivity 6.63) -> PD094013
GABRA4 (biochemical pActivity 7.34); GABRA6 (biochemical pActivity 6.54); GABRA1 (biochemical pActivity 9.59) -> CGS-9896
GABRA4 (biochemical pActivity 8.28); GABRA1 (biochemical pActivity 10.05); GABRA6 (biochemical pActivity 7.36) -> CGS-9895
GABRA4 (cellular pActivity 6.8); GABRB1 (cellular pActivity 6.8); GABRD (cellular pActivity 6.8) -> PD218697
GABRA4 (cellular pActivity 6.85); GABRB1 (cellular pActivity 6.85); GABRD (cellular pActivity 6.85) -> PD218798
GABRA5 (biochemical pActivity 6.7; cellular pActivity 6.7) -> Afizagabar
GABRA5 (inverse agonist) -> [3H]L655708
GABRA6 (allosteric modulator) -> LAU159
GABRA6 (allosteric modulator; biochemical pActivity 7.64); GABRA4 (biochemical pActivity 7.94) -> PZ-II-029
GABRB2 (potentiator); GABRB3 (potentiator) -> FOSPROPOFOL
GABRG3 (modulator) -> AZD-3043
GABRG3 (modulator) -> SURITOZOLE
GABRG3 (modulator) -> MEBUTAMATE
GABRR1 (agonist; biochemical pActivity 4.66); GABRR3 (agonist); GABRR2 (agonist) -> PD051096
GABRR1 (cellular pActivity 4.8) -> (R)-4-amino-2-methylbutanoic acid
GABRR2 (antagonist); GABRR3 (antagonist); GABRR1 (antagonist) -> aza-THIP
GABRR3 (agonist); GABRR2 (agonist); GABRR1 (agonist) -> (+/-)-cis-2-CAMP
GABRR3 (antagonist); GABRR2 (antagonist); GABRR1 (antagonist) -> trans-3-ACPBPA
GABRR3 (antagonist); GABRR2 (antagonist); GABRR1 (antagonist) -> cis-3-ACPBPA
GAG (biochemical pActivity 4.22) -> CAP-1
GAG (biochemical pActivity 5.6) -> PF-3450074
GAG (biochemical pActivity 6.17) -> PD095761
GAG (inhibitor; biochemical pActivity 10.3; drug target); GAG-POL (inhibitor) -> Lenacapavir
GAG-POL (biochemical pActivity 10.92) -> A-77003
GAG-POL (biochemical pActivity 4.52) -> WAY-233690
GAG-POL (biochemical pActivity 4.57) -> Hydrocortisone 21-he
GAG-POL (biochemical pActivity 5.27) -> TENOFOVIR DISOPROXIL
GAG-POL (biochemical pActivity 5.27); FAP (cellular pActivity 5.82); POL (inhibitor; drug target) -> TENOFOVIR DISOPROXIL
GAG-POL (biochemical pActivity 5.51) -> Pepstatin A
GAG-POL (biochemical pActivity 5.52); POL (biochemical pActivity 5.52) -> ICX5600050
GAG-POL (biochemical pActivity 5.57) -> METHYLAMINE
GAG-POL (biochemical pActivity 5.64); POL (biochemical pActivity 5.64) -> PD 099560
GAG-POL (biochemical pActivity 5.69); PTGDR2 (cellular pActivity 5.0) -> PD179742
GAG-POL (biochemical pActivity 5.74) -> N¦Á-Acetyl-L-lysine
GAG-POL (biochemical pActivity 6.61) -> TELINAVIR
GAG-POL (biochemical pActivity 7.23) -> L-708,906
GAG-POL (biochemical pActivity 7.43) -> L-731,988
GAG-POL (biochemical pActivity 7.62); POL (biochemical pActivity 8.3); CALCA (cellular pActivity 4.84) -> L 870810
